microRNA set: regulation of extrinsic apoptotic signaling pathway (GO:2001236)
Species: Mus musculus
Database: miEAA, GO Annotations indirect mature

microRNAs (15):
- mmu-miR-505-5p
- mmu-miR-690
- mmu-miR-3475-3p
- mmu-miR-3065-5p
- mmu-miR-495-3p
- mmu-miR-3470b
- mmu-miR-125a-5p
- mmu-miR-329-3p
- mmu-miR-5133
- mmu-miR-362-3p
- mmu-miR-125b-5p
- mmu-miR-5114
- mmu-miR-351-5p
- mmu-miR-1192
- mmu-miR-3099-3p
